Organism: Homo sapiens
Source: Enrichr library lncHUB lncRNA Co-Expression
Set type: genes whose expression correlates most with the named gene across public RNA-seq samples
Resource: https://amp.pharm.mssm.edu/lnchub/

Genes (100):
MAD2L2, MBD3L3, TRIM61, TERF1, ZNF600, GDF3, USP28, PRKACG, FRAT2, ZNF534, HOXB1, SP8, HES3, TRIM64, MBD3L5, ZNF157, CDX4, SPSB2, ZNF296, PRDM14, ZFP57, PRR23B, ATAD3B, VENTX, NODAL,
NANOG, ZNF589, L1TD1, ZNF398, MRS2, TRIM64B, OOEP, DPPA4, DNMT3B, ZNF716, UTF1, KHDC1L, TPRX1, TMSB15B, C19orf85, GJA10, USP44, TET1, TRIM71, SLC7A3, NLRP7, SERPINB9, DPPA2, KLRG2, CRIPTO,
CFAP95, HESX1, DNMT3L, KLF18, KTI12, FOXH1, AIRE, MYBL2, TNFRSF8, ZNF723, DND1, ZYG11A, CDC25A, POU5F1, JARID2, DPPA3, SHPK, ZFP42, TRIM75, NANOGP8, ARID3B, TRIML2, SEPHS1, GBX2, NLRP2,
TRIM60, POU5F1B, ZNF729, ZNF676, DCAF4, ZSWIM3, MBD3L2, SALL4, VSIG10, ARGFX, KLF17, IGF2BP1, MBD3L4, ZIC3, ZSCAN2, ZSCAN10, LIN28B, ORC1, MBD3L2B, TEAD4, HYAL4, ZNF878, LIN28A, DPPA5, TLE7

Set: DNMT3L-AS1
